GO term: vesicle membrane tethering activity
Species: Schizosaccharomyces pombe
Database: Gene Ontology annotations
Description: A membrane-membrane adaptor activity that provides the first point of contact and physically bridges the vesicle membrane and its target membrane prior to vesicle docking and fusion.
Identifier: GO:7770062
Synonyms: vesicle membrane tether activity; vesicle tethering activity
Parent terms: is a membrane-membrane adaptor activity
Aspect: molecular function
Evidence codes: IC inferred by curator; IMP mutant phenotype; TAS traceable author statement

Genes annotated directly (6):
- grp2 (Golgi GRIP domain protein Grp2): enables, TAS PMID:26793708
- tmf1 (TATA element modulatory factor-like protein): enables, TAS PMID:26793708
- grp1 (GRIP domain-containing protein): enables, TAS PMID:26793708
- rud3 (golgin protein Rud3): enables, TAS PMID:26793708
- sec3 (exocyst complex subunit Sec3): enables, IMP (part of exocytosis) PMID:22768263; IMP (part of exocytosis) PMID:22891673; IMP (part of exocytosis) PMID:30726745
- uso1 (ER to Golgi tether Uso1): enables, TAS PMID:15979505

Genes annotated directly: contributes to, IC (28):
drp1, vps11, vps3, pep3, vps41, vam6, exo70, sec39, sec5, cog2, sec8, cog5, cog4, sec15, cog6, vps54, vps33, cog8, vps51, vps52, vps16, sec6, cog3, vps53, vps8,
exo8, sec10, cog1
